# Progressive cerebellar ataxia

Organism: Homo sapiens
Source: Enrichr library DisGeNET
Set type: genes associated with a disease
Resource: https://www.disgenet.org

Genes (47):
AFG3L2, ANO10, APTX, ATM, ATP6V0A2, ATXN1, ATXN10, ATXN2, ATXN3, ATXN8, ATXN8OS, CACNA1A, CNTN1, COQ8A, CSTB, DARS2, DKK1, EEF2, ELOVL4, FGF14, FOLR1, FXN, GFAP, GOSR2, GRID2,
ITPR1, KCNC3, KCND3, MVK, PITRM1, PLEKHG4, PMPCA, POLG, PPP2R2B, PRDM8, PRKCG, PRNP, SETX, SLC1A3, SPTBN2, TBP, TGM6, TMEM240, TPP1, TTBK2, TWNK, WFS1
